Organism: Rattus norvegicus
Source: Reactome, Enrichment Map gene sets
Note: members projected from human orthologs

Genes (96):
- Rpl28 (ribosomal protein L28)
- LOC120097744 (60S ribosomal protein L37-like)
- Rpl39l1 (ribosomal protein L39 like 1)
- Rpl15 (ribosomal protein L15)
- Rpl37 (ribosomal protein L37)
- Rps5 (ribosomal protein S5)
- Rps21 (ribosomal protein S21)
- Rps16 (ribosomal protein S16)
- Rps15a (ribosomal protein S15a)
- Rpl38 (ribosomal protein L38)
- Rpl4 (ribosomal protein L4)
- Rpl35al8 (ribosomal protein L35A like 8)
- Rpl9l2 (ribosomal protein L9 like 2)
- Rps6 (ribosomal protein S6)
- Rpl10 (ribosomal protein L10)
- Rpl9 (ribosomal protein L9)
- LOC134480579 (large ribosomal subunit protein eL21-like)
- Rps27a (ribosomal protein S27a)
- Rpl13a (ribosomal protein L13A)
- Rps3 (ribosomal protein S3)
- Rpl24 (ribosomal protein L24)
- Rpsa (ribosomal protein SA)
- Rps10 (ribosomal protein S10)
- Rps25 (ribosomal protein s25)
- Rpl13 (ribosomal protein L13)
- Rps4x-ps13 (ribosomal protein S4, X-linked, pseudogene 13)
- Rps7 (ribosomal protein S7)
- Rpl27a (ribosomal protein L27A)
- Rplp1 (ribosomal protein lateral stalk subunit P1)
- ENSRNOG00000068086
- Rps15 (ribosomal protein S15)
- Rps8 (ribosomal protein S8)
- AABR07029195.1
- Rps9 (ribosomal protein S9)
- Rpl31 (ribosomal protein L31)
- Rpl14 (ribosomal protein L14)
- Rps2 (ribosomal protein S2)
- Rps12l8 (ribosomal protein S12 like 8)
- Rpl22l1 (ribosomal protein L22 like 1)
- Eif5b (eukaryotic translation initiation factor 5B)
- AABR07060610.1
- Rpl10l (ribosomal protein L10 like)
- Rpl18 (ribosomal protein L18)
- Rpl10a (ribosomal protein L10A)
- Rpl22 (ribosomal protein L22)
- LOC120093247 (60S ribosomal protein L29-like)
- Rps18 (ribosomal protein S18)
- Rpl23al1 (ribosomal protein L23A like 1)
- Rpl26 (ribosomal protein L26)
- Rpl27 (ribosomal protein L27)
- Rpl12l2 (ribosomal protein L12 like 2)
- Rpl32 (ribosomal protein L32)
- Rps26-ps13 (ribosomal protein S26, pseudogene 13)
- Rpl34 (ribosomal protein L34)
- Rps11 (ribosomal protein S11)
- Rpl6 (ribosomal protein L6)
- Rps26 (ribosomal protein S26)
- Rpl18a (ribosomal protein L18A)
- Rpl12-ps2 (ribosomal protein L12, pseudogene 2)
- Rps27 (ribosomal protein S27)
- Rpl7 (ribosomal protein L7)
- Rpl12 (ribosomal protein L12)
- Rpl23 (ribosomal protein L23)
- Rpl29 (ribosomal protein L29)
- Rps17 (ribosomal protein S17)
- Rps23 (ribosomal protein S23)
- Rpl7a (ribosomal protein L7A)
- Rps27l (ribosomal protein S27-like)
- Rpl35 (ribosomal protein L35)
- Rpl19 (ribosomal protein L19)
- Rpl27al3 (ribosomal protein L27A like 3)
- Rps19 (ribosomal protein S19)
- Rps13 (ribosomal protein S13)
- Rpl5 (ribosomal protein L5)
- Rplp2 (ribosomal protein lateral stalk subunit P2)
- Rpl36al1 (ribosomal protein L36A like 1)
- Rpl36l3 (ribosomal protein L36 like 3)
- Rplp0 (ribosomal protein lateral stalk subunit P0)
- Rps24 (ribosomal protein S24)
- Rpl11 (ribosomal protein L11)
- Rpl36a (ribosomal protein L36A)
- Rpl39 (ribosomal protein L39)
- Rps20 (ribosomal protein S20)
- Rpl17 (ribosomal protein L17)
- Rpl8 (ribosomal protein L8)
- Rps4x (ribosomal protein S4, X-linked)
- Fau (FAU ubiquitin like and ribosomal protein S30 fusion)
- Rpl3 (ribosomal protein L3)
- Rpl30 (ribosomal protein L30)
- Rpl3l (ribosomal protein L3-like)
- LOC100910714 (60S ribosomal protein L36a-like)
- Rps3a (ribosomal protein S3a)
- Rps28 (ribosomal protein S28)
- Ubbl1 (ubiquitin B like 1)
- Rps29 (ribosomal protein S29)
- Rps14 (ribosomal protein S14)

Pathway: GTP hydrolysis and joining of the 60S ribosomal subunit
Identifier: R-RNO-72706.1
